multiple mitochondrial dysfunctions syndrome 9B
Rattus norvegicus, Rat Genome Database disease ontology annotations

A multiple mitochondrial dysfunctions syndrome characterized by optic atrophy and/or auditory neuropathy variably associated with developmental delay or regression, global hypotonia, pyramidal and cerebellar signs, and seizures that has material basis in homozygous or compound heterozygous mutation in the FDXR gene on chromosome 17q25.

Identifier: DOID:0070736
Synonyms: FDXR-RELATED OPTIC ATROPHY MITOCHONDRIAL DYSFUNCTION SYNDROME; MMDS9B
Parent terms: is a autosomal recessive disease; is a multiple mitochondrial dysfunctions syndrome
Evidence codes: ISO sequence orthology

Genes annotated directly (2):
- Fdxr (ferredoxin reductase): ISO from OMIM; ISO from ClinVar PMID:25741868
- Thap1 (THAP domain containing 1): ISO from ClinVar PMID:25741868
